microRNA set: Lesch-Nyhan Syndrome
Species: Homo sapiens
Database: miEAA, HMDD precursor

microRNAs (1):
- hsa-mir-17
